non-pigmented tail tip
Mus musculus, Mouse Genome Informatics, Mammalian Phenotype annotations of single-gene genotypes

lack of color at the end of the tail

Identifier: MP:0005175
Parent terms: is a abnormal tail pigmentation; is a abnormal tail tip morphology

Genes whose perturbation gives this phenotype (24):
- Aebp2 (AE binding protein 2): Aebp2<Gt(BC0681)Wtsi>/Aebp2<+> PMID:21949878
- Dock7 (dedicator of cytokinesis 7): Dock7<mnlt>/Dock7<mnlt> PMID:19202056
- Kit (Kit proto-oncogene receptor tyrosine kinase): Kit<tm1Bsm>/Kit<+> PMID:10716931; Kit<W-f>/Kit<+> PMID:469229; Kit<tm1Alf>/Kit<+> PMID:8898216
- Kitl (kit ligand): Kitl<Sl-t>/Kitl<+> PMID:6630999
- Mcoln3 (mucolipin 3): Mcoln3<Va-J>/Mcoln3<+> PMID:4557539
- Mitf (melanogenesis associated transcription factor): Mitf<Mi-Crc>/Mitf<+>
- Pfas (phosphoribosylformylglycinamidine synthase (FGAR amidotransferase)): Pfas<Sofa>/Pfas<+> PMID:26234751; Pfas<Sofa-2J>/Pfas<+> PMID:26234751; Pfas<Sofa-6J>/Pfas<+> PMID:26234751; 3 more
- Rack1 (receptor for activated C kinase 1): Rack1<tm1Sbif>/Rack1<+> PMID:23212600
- Rgsc1091: Rgsc1091/Rgsc1091<+>
- Rgsc1520: Rgsc1520/Rgsc1520<+>
- Rgsc269: Rgsc269/Rgsc269<+>
- Rgsc320: Rgsc320/Rgsc320<+>
- Rgsc394: Rgsc394/Rgsc394<+>
- Rgsc398: Rgsc398/Rgsc398<+>
- Rgsc510: Rgsc510/Rgsc510<+>
- Rgsc525: Rgsc525/Rgsc525<+>
- Rgsc662: Rgsc662/Rgsc662<+>
- Rgsc713: Rgsc713/Rgsc713<+>
- Rgsc736: Rgsc736/Rgsc736<+>
- Rgsc755: Rgsc755/Rgsc755<+>
- Rgsc767: Rgsc767/Rgsc767<+>
- Rgsc803: Rgsc803/Rgsc803<+>
- Rgsc990: Rgsc990/Rgsc990<+>
- Sox10 (SRY (sex determining region Y)-box 10): Sox10<gt>/Sox10<gt> PMID:25399070
